Organism: Mus musculus
Source: miEAA, miRTarBase mature

microRNAs (1):
mmu-miR-124-3p

microRNA set: Cdc42ep4
